Organism: Xenopus tropicalis
Source: Alliance of Genome Resources disease annotations
Evidence codes: IEA electronic annotation

Associated genes (1):
- mbl2 (mannose binding lectin 2): implicated via orthology, IEA based on MBL2 (Hsa)

Disease: cryptosporidiosis
A coccidiosis that involves a parasitic protozoan infection of the intestine of humans and a wide range of animals caused by Cryptosporidium species, through contaminated water and food, The symptoms include watery diarrhea, dehydration, weight loss, abdominal pain, fever, nausea and vomiting. Cryptosporidium infections have also been found in other digestive tract organs, the lungs, and conjunctiva. Immunocompromised persons are at greater risk of developing the infection.
Identifier: DOID:1733
Synonyms: cryptosporidial gastroenteritis; cryptosporidioses; infection by Cryptosporidium; intestinal cryptosporidiosis
Parent terms: is a coccidiosis; is a Parasitic Intestinal Diseases; is a Protozoan Infections, Animal
